Organism: Bos taurus
Source: Gene Ontology annotations
Aspect: molecular function
Evidence codes: IBA biological aspect of ancestor; IEA electronic annotation; ISS sequence or structural similarity

Genes annotated directly (3):
- ABHD12B (abhydrolase domain containing 12B): enables, IBA
- ABHD12: enables, ISS; IBA; IEA
- PLA1A (phospholipase A1 member A): enables, ISS; IEA

GO term: phosphatidylserine lysophospholipase A1 activity
Catalysis of the reaction: a 1-acyl-sn-glycero-3-phospho-L-serine + H2O = sn-glycero-3-phospho-L-serine + a fatty acid + H+.
Identifier: GO:0120560
Synonyms: phosphatidylserine lysophospholipase A1-type activity
Parent terms: is a lysophospholipase A1 activity
